positive regulation of iron-sulfur cluster assembly
Homo sapiens, Gene Ontology annotations

Any process that activates or increases the frequency, rate or extent of iron-sulfur cluster assembly.

Identifier: GO:1903331
Synonyms: positive regulation of iron-sulphur cluster assembly; up regulation of iron-sulfur cluster assembly; up regulation of iron-sulphur cluster assembly; up-regulation of iron-sulfur cluster assembly; up-regulation of iron-sulphur cluster assembly; upregulation of iron-sulfur cluster assembly
Parent terms: is a positive regulation of cellular component organization; is a regulation of iron-sulfur cluster assembly
Regulates: positively regulates iron-sulfur cluster assembly
Aspect: biological process
Evidence codes: IEA electronic annotation; IMP mutant phenotype; ISS sequence or structural similarity

Genes annotated directly (1):
- ABCB7 (ATP binding cassette subfamily B member 7): involved in, IMP PMID:17192393; ISS; IEA
